increased size of the brain
Xenopus laevis, Xenbase phenotype annotations

An increase in the size of the brain.

Identifier: XPO:0103713
Synonyms: enlarged brain

Genes whose perturbation gives this phenotype (2):
- dkk1.L (dickkopf WNT signaling pathway inhibitor 1 L homeolog): mRNA injection PMID:38968117
- dkk1.S (dickkopf WNT signaling pathway inhibitor 1 S homeolog): mRNA injection PMID:38968117
